microRNA set: mir-379
Species: Mus musculus
Database: miEAA, miRBase Family precursor

microRNAs (5):
mmu-mir-379, mmu-mir-380, mmu-mir-1197, mmu-mir-758, mmu-mir-411
